Gene list: idh2
Organism: Homo sapiens
Source: Harmonizome dataset GeneRIF Biological Term Annotations
Set type: biological term
Association: gene-biological term associations from literature-supported statements describing functions of genes
Measurement: association by literature curation
isocitrate dehydrogenase 2 (NADP+), mitochondrial. Isocitrate dehydrogenases catalyze the oxidative decarboxylation of isocitrate to 2-oxoglutarate. These enzymes belong to two distinct subclasses, one of which utilizes NAD(+) as the electron acceptor and the other NADP(+). Five isocitrate dehydrogenases have been reported: three NAD(+)-dependent isocitrate dehydrogenases, which localize to the mitochondrial matrix, and two NADP(+)-dependent isocitrate dehydrogenases, one of which is mitochondrial and the other predominantly cytosolic. Each NADP(+)-dependent isozyme is a homodimer. The protein encoded by this gene is the NADP(+)-dependent isocitrate dehydrogenase found in the mitochondria. It plays a role in intermediary metabolism and energy production. This protein may tightly associate or interact with the pyruvate dehydrogenase complex. Alternative splicing results in multiple transcript variants. [provided by RefSeq, Feb 2014] (NCBI Entrez Gene Database, 3418)

Genes (16):
ASXL1, BRAF, CBL, CCDC26, DNMT3A, FLT3, HIF1A, IDH1, IDH2, MGMT, MIR183, MYD88, NPM1, RBP1, SIRT3, TET2
